# lipid composition variant WBPhenotype:0000138

Organism: Caenorhabditis elegans
Source: WormEnrichr library Phenotypes WormBase 2018
Set type: genes associated with a phenotype

Genes (63):
- 21ur-15248 (ncRNA)
- acdh-11 (Acyl-CoA dehydrogenase family member 11)
- acs-1 (Medium-chain acyl-CoA ligase ACSF2, mitochondrial)
- acs-20 (long-chain-fatty-acid--CoA ligase)
- acs-22 (Very long-chain fatty acid transport protein;long-chain-fatty-acid--CoA ligase)
- bckd-1A (2-oxoisovalerate dehydrogenase subunit alpha;2-oxoisovalerate dehydrogenase subunit alpha, mitochondrial)
- C45E1.5 (FBA_2 domain-containing protein)
- cacn-1 (Splicing factor Cactin)
- cept-1 (diacylglycerol cholinephosphotransferase)
- crls-1 (Cardiolipin synthase (CMP-forming))
- ctl-1 (Catalase-2)
- ctl-2 (Peroxisomal catalase 1)
- ctl-3 (Catalase)
- daf-16 (Forkhead box protein O)
- daf-2 (Insulin-like receptor subunit beta;Protein kinase domain-containing protein;receptor protein-tyrosine kinase)
- daf-9 (3-ketosteroid oxygenase;Cytochrome P450)
- dhs-28 (Ketoreductase domain-containing protein)
- elo-1 (Long chain fatty acid elongase 1)
- elo-2 (Long chain fatty acid elongase 2)
- elo-5 (Long chain fatty acid elongase 5)
- elo-6 (Long chain fatty acid elongase 6)
- F53A3.7 (DNL-type domain-containing protein)
- F54H5.11 (ncRNA)
- fat-1 (Omega-3 fatty acid desaturase fat-1)
- fat-2 (Delta(12) fatty acid desaturase fat-2;Fatty acid desaturase)
- fat-3 (Delta(6)-fatty-acid desaturase fat-3;Fatty acid desaturase domain-containing protein)
- fat-4 (Delta(5) fatty acid desaturase fat-4)
- fat-5 (Delta(9)-fatty-acid desaturase fat-5)
- fat-7 (Delta(9)-fatty-acid desaturase fat-7)
- gstk-1 (Glutathione S-transferase kappa 1)
- gstk-2 (Glutathione s-transferase kappa 2)
- hif-1 (Hypoxia-inducible factor 1;PAS domain-containing protein)
- hpo-26 (CC domain-containing protein)
- hyl-1 (Ceramide synthase hyl-1;TLC domain-containing protein)
- hyl-2 (Ceramide synthase hyl-2)
- klf-3 (Kruppel-like factor 3)
- lagr-1 (putative ceramide synthase lagr-1)
- maoc-1 (MaoC-like domain-containing protein)
- mboa-6 (Lysophospholipid acyltransferase 5)
- mboa-7 (Membrane-bound acylglycerophosphatidylinositol O-acyltransferase mboa-7)
- mdt-15 (Mediator of RNA polymerase II transcription subunit 15)
- nhr-27 (Nuclear hormone receptor family member nhr-27)
- nhr-49 (NR LBD domain-containing protein;Nuclear hormone receptor family member nhr-49)
- nhr-64 (Nuclear hormone receptor family member nhr-64)
- nhr-80 (Nuclear hormone receptor family member nhr-80)
- paqr-2 (Adiponectin receptor protein)
- pcyt-1 (Putative choline-phosphate cytidylyltransferase;choline-phosphate cytidylyltransferase)
- pdha-1 (Pyruvate dehydrogenase E1 component subunit alpha;putative pyruvate dehydrogenase E1 component subunit alpha, mitochondrial)
- pept-1 (Peptide transporter family 1)
- pnk-1 (Pantothenate kinase;pantothenate kinase)
- pqbp-1.1 (WW domain-containing protein)
- R13H8.3 (ncRNA)
- R13H8.4 (ncRNA)
- R13H8.5 (ncRNA)
- ruvb-1 (RuvB-like 1)
- sams-1 (putative S-adenosylmethionine synthase 1)
- sbp-1 (Processed sterol regulatory element binding protein sbp-1)
- sptl-1 (Serine palmitoyltransferase 1)
- ucp-4 (UnCoupling Protein (mitochondrial substrate carrier))
- vha-6 (V-type proton ATPase 116 kDa subunit a 3)
- vps-34 (Phosphatidylinositol 3-kinase catalytic subunit type 3)
- W06D12.8 (ncRNA)
- Y43F4A.4 (2-oxoisovalerate dehydrogenase subunit alpha)
